Organism: Mus musculus
Source: miEAA, miRBase Cluster precursor

microRNAs (7):
mmu-mir-450a-2, mmu-mir-450a-1, mmu-mir-450b, mmu-mir-351, mmu-mir-503, mmu-mir-542, mmu-mir-322

microRNA set: chrX 53047997 53054349
